GeneRIF Biological Term Annotations
Organism: Homo sapiens
Source: Harmonizome
Statements describing functions of genes distilled from biomedical publications

## schwannomin
Genes: NF2, STAT3

## glucoside
Genes: APOA2, GXYLT1, GXYLT2, IL12A, IL12B, IL23A

## e14e
Genes: F2, PROC

## a21
Genes: CD55, ERBB2, ICAM1, IGKV2-26, TERT

## p43
Genes: AIMP1, AMBP, KDM5B, TUBB1

## thinking
Genes: ADIPOQ, SNCA

## phenylethanolamine
The simplest member of the class of phenylethanolamines that is 2-aminoethanol bearing a phenyl substituent at the 1-position. The parent of the phenylethanolamine class. (Chemical Entities of Biological Interest Ontology, CHEBI_16343)
Genes: COMT, PNMT

## hydrolyzing
Genes: ACE2, APP, CXCL8, DCLRE1C, NUDT1, PDE4B

## nip7
NIP7, nucleolar pre-rRNA processing protein.  (NCBI Entrez Gene Database, 51388)
Genes: FTSJ3, NIP7, SBDS

## consciousness
Genes: ADA, CACNA1A

## tas
Genes: HSPA1A, IFI35, MYCN, PON1

## typhoid
Genes: TLR4, TNF

## basigin
Genes: BSG, CAMLG

## alogliptin
A piperidine that is 3-methyl-2,4-dioxo-3,4-dihydropyrimidine carrying additional 2-cyanobenzyl and 3-aminopiperidin-1-yl groups at positions 1 and 2 respectively (the R-enantiomer). Used in the form of its benzoate salt for treatment of type 2 diabetes. (Chemical Entities of Biological Interest Ontology, CHEBI_72323)
Genes: AGER, DPP4

## dysphagia
Difficulty in swallowing. (Human Phenotype Ontology, HP_0002015)
Genes: MEGF10, PABPN1, PSEN1

## blastema
A group of cells that give rise to a new individual, in asexual reproduction, or to an organ or part, in either normal development or in regeneration. (BRENDA Tissue and Enzyme Source Ontology, BTO_0001638)
Genes: SIX1, TP53, WT1

## nobox
NOBOX oogenesis homeobox. This homeobox gene encodes a transcription factor that is thought to play a role in oogenesis. In mice, it is essential for folliculogenesis and regulation of oocyte-specific genes. Defects in this gene result in premature ovarian failure type 5.[provided by RefSeq, May 2011] (NCBI Entrez Gene Database, 135935)
Genes: FOXL2, NOBOX

## pivka
Genes: AFP, F2

## pex11
Genes: FIS1, MFF

## tdo
Genes: DLX3, IDO1, TDO2

## tta
Genes: IL21, TNFAIP3

## insp3r1
Genes: AKAP9, ITPR1, PRKACA

## p009
Genes: FGFR4, KLB, KRAS, VEGFA

## sr12813
An organic phosphonate that is the tetraethyl ester of [2-(3,5-di-tert-butyl-4-hydroxyphenyl)ethene-1,1-diyl]bis(phosphonic acid). (Chemical Entities of Biological Interest Ontology, CHEBI_77317)
Genes: NR1I2, SRA1

## thta
Genes: BDNF, CALCA, CDKN1A, MAPK8, STK3, STK4

## mog1
Genes: RANGRF, SCN5A

## jerky
Genes: DYT13, TIGD7, TOR1A

## lamotrigine
A member of the class of 1,2,4-triazines in which the triazene skeleton is substituted by amino groups at positions 3 and 5, and by a 2,3-dichlorophenyl group at position 6. (Chemical Entities of Biological Interest Ontology, CHEBI_6367)
Genes: ABCB1, HLA-A, UGT1A4, UGT2B7

## mir302s
Genes: CDKN1A, LEFTY1, LEFTY2, MIR302A, MIR302B, MIR302C

## bpes
Genes: FOXL2, PISRT1, TWIST1

